Transcription factor: PRDM1 (PR/SET domain 1) (part 1 of 2)
Species: Homo sapiens
Database: UniBind robust binding sites
Method: ChIP-seq peaks with a well-placed motif match, within 1000 bases of a transcription start site; from most of the collection's experiments

Genes with a site, most supported first (3412):
FAM87B, ENSG00000290784, ENSG00000225880, LINC01128, PRKCZ-AS1, PRDM16, ACOT7, ENSG00000237436, ENSG00000270330, ENO1, ENO1-AS1, LZIC, NMNAT1, AL357140.2, ENSG00000238199, RNU5E-1, AL021155.5, DDI2, RNU1-2, ENSG00000158747, MICOS10, MICOS10-DT, ENSG00000270136, ENSG00000226664, CAMK2N1,
CDA, SH2D5, AL663074.1, HP1BP3, HSPG2, RPL11, IFNLR1, GRHL3, CLIC4, AL031432.4, ENSG00000284657, RSRP1, MAN1C1, AUNIP, AL033528.2, Y_RNA, STMN1, UBXN11, HMGN2, ENSG00000289452, WDTC1, WASF2, SESN2, FABP3, ENSG00000284543,
TINAGL1, ENSG00000229167, KHDRBS1, CCDC28B, S100PBP, YARS1, ZNF362, PSMB2, AGO1, AGO3, LSM10, MRPS15, MIR6732, RSPO1, EPHA10, C1orf122, RNU6-584P, SNORA63, MACF1, PPIEL, HPCAL4, LINC02811, MYCL, SMAP2, ZNF684,
CFAP144, ELOVL1, ENSG00000288772, ST3GAL3, ENSG00000236200, SLC6A9, LOC107984948, DMAP1, RNU5D-1, KIF2C, PLK3, PTCH2, ENSG00000226499, TESK2, ENSG00000288208, PRDX1, CYP4X1, SPATA6, DMRTA2, AL049637.2, CDKN2C, ENSG00000290102, LINC01562, EPS15, TXNDC12,
BTF3L4, ENSG00000223429, RN7SL62P, ZYG11B, ZYG11A, SCP2, YIPF1, PLPP3, DAB1, OMA1, AL035411.3, ENSG00000283445, CYP2J2, LOC101926964, NFIA, PATJ, ENSG00000271200, USP1, DOCK7, LINC01739, AL162400.3, AL162400.1, CACHD1, RNU6-1176P, JAK1,
ENSG00000288804, DNAJC6, ENSG00000290094, PDE4B, DNAI4, MIER1, ENSG00000289394, LRRC7, SRSF11, AL353771.1, NEGR1, ACADM, ENSG00000230863, ST6GALNAC5, MIGA1, RNA5SP21, NSRP1P1, DNAJB4, AC103591.3, ADGRL2, TTLL7, SSX2IP, MCOLN2, MCOLN3, DNAI3,
SYDE2, DDAH1, SH3GLB1, CLCA4-AS1, ENSG00000286758, PKN2, PKN2-AS1, LRRC8B, AL596214.1, TGFBR3, EVI5, FNBP1L, BCAR3, AL049796.1, ENSG00000288736, PTBP2, AGL, SLC35A3, AC118553.1, ENSG00000283761, CDC14A, GPR88, S1PR1, RNPC3, RNPC3-DT,
NTNG1, ENSG00000289612, VAV3-AS1, VAV3, EEIG2, TAF13, AL356488.2, SCARNA2, GNAI3, ENSG00000290117, GSTM3, AHCYL1, KCNA2, RNU7-70P, MOV10, SYCP1, ENSG00000233730, WDR3, HSD3BP2, NOTCH2, ENSG00000223804, ENSG00000290569, EMBP1, AL592494.2, RNVU1-15,
RNVU1-2A, LINC01145, RNVU1-14, AC245014.3, NBPF20, ENSG00000286620, RNVU1-31, ENSG00000244619, HJV, LOC124904613, NBPF12, ENSG00000230832, RNVU1-8, BCL9, PDZK1P1, RNVU1-7, ENSG00000234283, RNVU1-3, ENSG00000274020, ENSG00000285062, RNVU1-27, NOTCH2NLB, PDE4DIP, H2BC18, OTUD7B,
MRPS21, CTSK, MINDY1, TUFT1, AL365436.2, AL391335.1, CELF3, RIIAD1, TDRKH, TDRKH-AS1, ENSG00000233792, S100A2, SNAPIN, NPR1, ENSG00000235015, ENSG00000236327, DENND4B, ENSG00000289935, CRTC2, SLC39A1, AL358472.4, TPM3, UBAP2L, ENSG00000278694, AQP10,
AL162591.2, PYGO2, SHC1, CKS1B, ZBTB7B, ENSG00000289103, EFNA4, EFNA4-EFNA3, GBA1, RUSC1, RUSC1-AS1, ENSG00000287839, LMNA, MEX3A, TMEM79, SMG5, ENSG00000288835, IQGAP3, HAPLN2, BCAN-AS2, AL590666.4, CRABP2, PRCC, ARHGEF11, ENSG00000226520,
TAGLN2, PIGM, RPSAP18, PEX19, F11R, KLHDC9, DEDD, B4GALT3, Metazoa_SRP, AL356441.1, MGST3, TMCO1, ENSG00000224358, POGK, ATP1B1, PRRX1, PRRC2C, LOC124900454, DNM3, SUCO, KLHL20, RASAL2, ENSG00000289432, TOR1AIP1, AL353708.3,
LHX4, MR1, RNASEL, ENSG00000224040, RGL1, EDEM3, RNF2, TPR, ODR4, BRINP3, BRINP3-DT, RO60, UCHL5, CDC73, DENND1B, LHX9, NEK7, ZNF281, NAV1, MIR6739, TIMM17A, TMEM183A, RNU6-487P, ATP2B4, NFASC,
AC096675.1, DSTYK, ELK4, SLC45A3, NUCKS1, AVPR1B, AVPR1B-DT, LAMB3, RNU5A-8P, LPGAT1, LPGAT1-AS1, ATF3, BATF3, PROX1, PROX1-AS1, KCTD3, TGFB2, ENSG00000232480, LYPLAL1, LYPLAL1-DT, BPNT1, RAB3GAP2, ENSG00000231529, MARK1, MIA3,
TLR5, RNU6-1008P, ITPKB-IT1, AL353689.2, CDC42BPA, WNT3A, URB2, C1orf198, ENSG00000223393, DISC1, MAP3K21, AL360006.1, SLC35F3, RBM34, ENSG00000289114, CHRM3, RGS7, LOC124904601, LINC02774, ZBTB18, ENSG00000289055, DRC8, SCCPDH, AHCTF1, ZMYND11,
LARP4B, AL392083.1, AL513303.1, ENSG00000242147, TASOR2, RBM17, PFKFB3, PRKCQ, PRKCQ-AS1, ITIH5, TAF3, CELF2, ENSG00000289920, UPF2, SEC61A2, MIR548AK, CDC123, NUDT5, MCM10, PHYH, FAM107B, DCLRE1C, MEIG1, C1QL3, AL353576.1,
VIM, CACNB2, DNAJC1, ENSG00000279631, BMI1, MSRB2, ENSG00000286924, KIAA1217, ENSG00000228667, ACBD5, AL160291.1, ENSG00000215409, ODAD2, MPP7, ENSG00000282996, ENSG00000271220, MAP3K8, ENSG00000289874, ZEB1, ZEB1-AS1, ITGB1, ITGB1-DT, NRP1, ENSG00000288893, RNU6ATAC11P,
PARGP1, TIMM23, ZNF488, VSTM4, OGDHL, TIMM23B-AGAP6, TIMM23B, PARG, ENSG00000289527, SLC16A9, ANK3, ENSG00000254271, CDK1, ARID5B, JMJD1C, ENSG00000228065, AL133551.1, HERC4, MYPN, CCAR1, COL13A1, MACROH2A2, SAR1A, PPA1, SGPL1,
ENSG00000289738, PSAP, ENSG00000289592, ASCC1, ANAPC16, MIR4676, ENSG00000279502, MSS51, USP54, AC073389.1, CAMK2G, ADK, ZNF503, ZNF503-AS2, LRMDA, POLR3A, ZMIZ1, ZMIZ1-AS1, ZCCHC24, NUTM2B-AS1, LOC642361, ENSG00000280134, WAPL, WAPL-DT, NUTM2A-AS1,
PANK1, HECTD2, BTAF1, FRA10AC1, HELLS, SORBS1, CC2D2B, ENTPD1-AS1, LCOR, ARHGAP19, CRTAC1, CWF19L1, LBX1, FGF8, LDB1, CUEDC2, TAF5, ENSG00000273485, NEURL1-AS1, GSTO1, AL162742.1, MXI1, SHOC2, ZDHHC6, VTI1A,
ENSG00000233547, ABLIM1, PDZD8, EMX2, FAM204A, BAG3, LINC02930, WDR11, WDR11-DT, ATE1, ENSG00000226864, PLEKHA1, ENSG00000227586, FAM53B-AS1, CTBP2, AL589787.2, ENSG00000230306, ENSG00000255533, IFITM1, SIGIRR, PNPLA2, CRACR2B, AC131971.1, CHRNA10, RRM1,
TRIM21, ENSG00000291144, DCHS1, AC107884.2, LMO1, EIF4G2, LOC101928053, ZBED5, ZBED5-AS1, ENSG00000255400, TEAD1, BTBD10, AC021269.3, COPB1, RPS13, NUCB2, LDHC, ENSG00000171714, FANCF, LIN7C, BDNF-AS, BDNF, MPPED2, PAX6, ENSG00000281880,
ENSG00000285283, RCN1, HIPK3, CD59, LMO2, ENSG00000220204, PAMR1, TRIM44, AC068205.2, ALKBH3-AS1, AC087521.3, PRDM11, AC024475.1, PHF21A, MDK, MADD, MIR4487, SLC39A13, CELF1, KBTBD4, NDUFS3, FNBP4, YPEL4, CTNND1, LPXN,
ZFP91, FAM111A, FAM111A-DT, LOC100422399, CCDC86, TMEM138, CYB561A3, LOC101927495, ENSG00000289268, LINC02733, MTA2, WDR74, CHRM1, RTN3, ENSG00000271100, ZFTA, MARK2, RCOR2, RPS16P6, SLC22A20P, FRMD8, ENSG00000289259, ENSG00000289883, AP000769.6, ENSG00000290061,
MALAT1, B4GAT1, B4GAT1-DT, SPTBN2, SYT12, RHOD, ENSG00000250508, PPFIA1, ENSG00000289074, IL18BP, ART2BP, ARAP1, FCHSD2, ENSG00000231726, FAM168A, RAB6A, AP002770.1, PAAF1, PPME1, PGM2L1, AP001372.1, CHRDL2, OR2AT1P, SERPINH1, TSKU,
TSKU-AS1, ACER3, GDPD4, PAK1, RSF1, AAMDC, TENM4, PRCP, ANKRD42, DLG2, TMEM126B, SYTL2, PICALM, FZD4, FZD4-DT, FAT3, PANX1, ENSG00000255666, AMOTL1, MTMR2, MAML2, CCDC82, YAP1, YAP1-DT, TMEM123,
TMEM123-DT, WTAPP1, GRIA4, SLC35F2, RAB39A, C11orf65, ZC3H12C, PPP2R1B, CFAP68, FDXACB1, ENSG00000258529, PTS, RBM7, C11orf71, ENSG00000255663, CADM1, APOC3, FXYD6, FXYD6-FXYD2, MPZL3, MPZL2, ENSG00000280032, PHLDB1, BCL9L, ABCG4,
NECTIN1, TRIM29, OAF, SC5D, CLMP, GRAMD1B, TMEM218, ENSG00000289631, CDON, ETS1, MIR6090, FLI1, ENSG00000255057, ADAMTS8, SLC6A12, KDM5A, CCDC77, NINJ2-AS1, DCP1B, AC005342.1, ENSG00000151067, TSPAN9, PRMT8, THCAT155, CCND2,
ENSG00000285901, TIGAR, ENSG00000272921, AKAP3, NDUFA9, ENSG00000255639, NTF3, ENSG00000255966, PIANP, AC125494.3, ENSG00000288814, PTMS, GPR162, ATN1, SLC2A14, ENSG00000290484, FOXJ2, MFAP5, RIMKLB, PHC1, M6PR, LOC105369728, ENSG00000291107, LINC02617, KLRK1-AS1,
MAGOHB, LINC02366, RNU6-545P, GPR19, FAM234B, EMP1, EPS8, AEBP2, PDE3A, SOX5, CCDC91, AC022364.1, CAPRIN2, LINC00941, BICD1, BICD1-AS1, FGD4, PKP2, CPNE8, ENSG00000257718, ABCD2, CNTN1, TWF1, NELL2, ANO6,
SLC38A1, AMIGO2, RAPGEF3, HDAC7, SENP1, PFKM, ASB8, ZNF641, AC090115.1, WNT10B, KMT2D, DNAJC22, PRPF40B, RACGAP1, LIMA1, FAM186A, ATF1, TMT1A, ENSG00000289695, DAZAP2, SMAGP, KRT80, TNS2, TNS2-AS1, PCBP2,
MAP3K12, TARBP2, ATF7, ATF7-NPFF, ATP5MC2, ENSG00000277994, ENSG00000274817, ENSG00000277129, HOXC11, HOXC9, HOXC-AS2, ENSG00000250432, LINC02381, RN7SL744P, ENSG00000289854, GPR84, ZNF385A, ITGA5, OR10AE3P, GDF11, ENSG00000237493, MYL6, MYL6B-AS1, SMARCC2, AC073896.4,
ANKRD52, COQ10A, RBMS2, LOC390332, LRP1-AS, COXFA4L2, RNU6-879P, MIR616, PIP4K2C, DTX3, MARCHF9, LRIG3, LRIG3-DT, SLC16A7, MON2-AS1, SRGAP1, AC025262.4, LINC02454, HMGA2, TMBIM4, ENSG00000228144, HELB, DYRK2, RAP1B, CPM,
PTPRB, LGR5, ZFC3H1, THAP2, CAPS2, GLIPR1L2, KRR1, PAWR, LIN7A, SLC6A15, RASSF9, NTS, TMTC3, CEP290, NUDT4, ENSG00000257252, CRADD-AS1, NR2C1, USP44, PGAM1P5, SNRPF, SNRPF-DT, LTA4H, LINC02453, APAF1,
ANKS1B, GAS2L3, ARL1, AC063948.1, GLT8D2, TXNRD1, RFX4, TMEM263, ABTB3, ASCL4, CORO1C, ENSG00000256262, MAPKAPK5, MAPKAPK5-AS1, SLC8B1, SDSL, TBX3, MED13L, AC079384.2, WSB2, VSIG10, HSPB8, COQ5, CABP1, LINC01089,
SETD1B, RSRC2, KNTC1, ENSG00000280138, ENSG00000280120, ENSG00000280117, AC122688.5, MIPEPP3, LOC101928764, FGF9, ENSG00000289860, ENSG00000234685, ENSG00000262619, LOC105370115, SPATA13, USP12, ENSG00000234772, LNX2, ENSG00000186184, PAN3, SLC46A3, UBL3, ENSG00000289302, ENSG00000225039, UBE2L5,
USPL1, HMGB1, FRY, ENSG00000237637, N4BP2L2, STARD13, AL627232.1, NBEA, MAB21L1, DCLK1, SPART-AS1, SPART, CCNA1, ALG5, EXOSC8, FREM2, LHFPL6, COG6, ELF1, KBTBD6, KBTBD6-DT, MIR5006, SMIM2-AS1, ENSG00000289852, TSC22D1,
TSC22D1-AS1, GTF2F2, SLC25A30, ENSG00000251015, LCP1, RUBCNL, ESD, RCBTB1, ENSG00000277752, ENSG00000176124, FAM124A, INTS6, INTS6-AS1, TMEM272, ENSG00000285444, ATP7B, ALG11, ENSG00000250299, ENSG00000273784, SUGT1, SUGT1-DT, PCDH17, ENSG00000288765, DIAPH3, TDRD3,
PCDH9, DACH1, DIS3, PIBF1, KLF5, KLF12, LMO7, LMO7-AS1, FBXL3, MYCBP2-AS1, AC001226.1, SLAIN1, OBI1, NDFIP2, NDFIP2-AS1, SPRY2, SLITRK5, MIR4500HG, GPC6, AL354811.1, LINC00391, CLDN10, MBNL2, AL442067.2, IPO5,
STK24, ENSG00000224418, DOCK9, ENSG00000260992, GPR183, ZIC5, AL355338.1, TEX30, NALF1, IRS2, COL4A2, RAB20, NAXD, NAXD-AS1, ING1, PRECSIT, ARHGEF7, PROZ, LAMP1, DCUN1D2, TMEM255B, UPF3A, CCNB1IP1, TEP1, METTL17,
NDRG2, ARHGEF40, CHD8, SALL2, ABHD4, AC243965.2, REM2, AJUBA, ENSG00000258457, C14orf93, CDH24, LOC105370705, NOVA1, NOVA1-DT, FOXG1, LINC01551, AP4S1, ARHGAP5, ENSG00000258655, AL136298.1, NPAS3, ENSG00000289111, CFL2, SEC23A, SEC23A-AS1,
RPS29, RN7SL1, AL591767.1, KLHDC2, AL627171.1, ENSG00000282885, MIR6076, CDKL1, AL359397.1, MAP4K5, ATL1, TRIM9, TMX1, RTRAF, TXNDC16, GPR137C, CNIH1, FBXO34, FBXO34-AS1, KTN1, KTN1-AS1, AP5M1, EXOC5, DACT1, LRRC9,
AL133299.1, PPM1A, AL049874.3, MTHFD1, ENSG00000234911, MAX, PALS1, ZFP36L1, ACTN1, ACTN1-DT, DCAF5, SMOC1, ENSG00000275630, ENSG00000258930, SIPA1L1-AS1, PAPLN, ENSG00000252839, ENSG00000258376, AC005280.1, ACOT2, DNAL1, MIDEAS, LINC02274, ALDH6A1, LIN52,
MLH3, ACYP1, ZC2HC1C, TGFB3, ESRRB, AC007686.4, CIPC, ENSG00000259164, CEP128, TDP1, ENSG00000275198, AL512791.1, CCDC88C, ATXN3, SLC24A4, IFI27L2, DICER1, MIR3173, ENSG00000260806, VRK1, DIO3OS, IGHV3-76, ENSG00000290399, MIR4715, HERC2,
HERC2P9, ENSG00000291259, ENSG00000291258, CHRNA7, ENSG00000261375, ENSG00000215296, ZNF770, MEIS2, AC078909.2, SPRED1, RASGRP1, AC020658.5, INAFM2, RMDN3, VPS18, LOC105370791, SNAP23, HAUS2, LRRC57, ENSG00000285942, STARD9, TMEM62, TUBGCP4, ZSCAN29, ELL3,
SERF2, ENSG00000262560, FRMD5, CTDSPL2, ENSG00000259595, B2M, PATL2, SEMA6D, SLC12A1, CTXN2, ENSG00000259235, DUT, CEP152, AP4E1, ENSG00000273674, SCG3, GNB5, ENSG00000259577, ATOSA, LOC107983981, RAB27A, AC018926.2, LINC03065, ADAM10, ENSG00000286897,
MYO1E, ANXA2, TPM1, LACTB, RAB8B, USP3, HERC1, SLC24A1, MEGF11, SMAD6, ANP32A, THAP10, LRRC49, PARP6, ENSG00000261423, NEO1, STRA6, CCDC33, AC090826.2, CYP1A1, PTPN9, UBE2Q2, HMG20A, PEAK1, ENSG00000259474,
ADAMTS7, MORF4L1, WHAMM, AC115102.1, MRPS11, MRPL46, TICRR, ENSG00000259615, ARPIN, ARPIN-AP3S2, ZNF710, MAN2A2, VPS33B, VPS33B-DT, AC068831.6, ENSG00000284946, AC123784.1, CHD2, NR2F2, ENSG00000259424, TTC23-AS1, NME3, EME2, ABCA17P, PDPK1,
SNORA3C, KREMEN2, IL32, ZNF213, ZNF213-AS1, AC108134.2, OR1F1, LINC00921, ENSG00000290183, DPPA3P6, TRIDDENT, PAM16, TMEM114, ENSG00000260350, CARHSP1, CARHSP1-DT, GRIN2A, EMP2, MTCO3P24, MTND4LP24, MTND3P13, ENSG00000263179, LITAF, RSL1D1, ENSG00000263307,
NDE1, MARF1, MIR484, RNU6-1340P, GDE1, ENSG00000280306, CRYM, METTL9, UQCRC2, AC092119.2, VWA3A, LOC105371129, SCNN1B, UBFD1, EARS2, NDUFAB1, LINC01567, IL4R, AC106739.1, XPO6, ASPHD1, AC012645.2, SMG1P5, AC026471.4, SHCBP1,
LINC02192, LONP2, ENSG00000280067, N4BP1, ENSG00000289119, BRD7, AC007493.2, AC009166.1, CHD9, IRX3, AC018553.2, ENSG00000245694, IRX5, ENSG00000289307, GNAO1, GNAO1-DT, RSPRY1, DOK4, ENSG00000261151, ENSG00000260865, ENSG00000246898, BEAN1-AS1, AC010542.2, ENSG00000260851, PDP2,
CES3, ENSG00000280214, PSKH1, SLC7A6OS, CYB5B, LOC100420066, NFAT5, COG4, SF3B3, ZNF821, AC009127.1, IST1, DHX38, TXNL4B, ZFHX3, PSMD7, PSMD7-DT, FA2H, ENSG00000261458, ATMIN, ENSG00000260213, BCO1, COTL1, USP10, LINC02139,
VPS9D1, SPIRE2, URAHP, VPS53, ENSG00000280408, ENSG00000262777, RTN4RL1, RAP1GAP2, ANKFY1, GGT6, RNU6-955P, ALOX15, MED11, AC091153.4, MINK1, ENSG00000230201, PFN1, MIR6864, MIR6865, DHX33, ENSG00000262099, ENSG00000282980, WSCD1, ENSG00000279812, DLG4,
ACADVL, CLDN7, CD68, EFNB3, CFAP52, STX8, TMEM220, TMEM220-AS1, ENSG00000285220, ARHGAP44, ARHGAP44-AS1, PMP22, NCOR1, ENSG00000274836, DRC3, TOM1L2, PRPSAP2, ENSG00000289213, ENSG00000262074, AC007952.4, SNORD3D, RNU6-258P, AC015818.2, ENSG00000265916, ENSG00000233098,
USP22, LYRM9, ENSG00000266202, NLK, SUPT6H, SDF2, TRAF4, AC010761.2, ENSG00000264138, AC024267.3, NUFIP2, AC104564.4, AC104984.3, GOSR1, ENSG00000290928, ENSG00000264538, CRLF3, LRRC37B, RHOT1, LNCMB1, AC026620.1, MYO1D, MYO1D-DT, TMEM98, AC004223.2,
SLFN5, AC022916.1, ENSG00000289211, ENSG00000267321, RASL10B, PIGW, MYO19, ENSG00000275613, LHX1, LHX1-DT, AATF, ACACA, DUSP14, NPEPPSP1, SRCIN1, ENSG00000279119, PIP4K2B, LASP1, AC006441.4, MED1, MED24, THRA, NR1D1, JUP, HCRT,
CNTNAP1, CCR10, ENSG00000214578, VPS25, ENSG00000267595, DHX8, ETV4, LINC02594, ENSG00000267604, LOC124904152, LSM12, G6PC3, HROB, FZD2, NMT1, DCAKD, ENSG00000267446, KANSL1, KANSL1-AS1, ENSG00000261575, ENSG00000291018, WNT3, WNT9B, RPRML, ITGB3,
ENSG00000259753, NPEPPS, ENSG00000263798, ENSG00000289599, CBX1, SNX11, SKAP1-AS2, HOXB5, HOXB-AS3, HOXB6, HOXB9, MIR196A1, ENSG00000244649, LINC03057, HOXB13, DLX3, PDK2, AC002401.4, AC002401.1, H1-9P, ENSG00000279792, LRRC59, CACNA1G, TOB1, TOB1-AS1,
MMD, TMEM100, SCPEP1, AC015845.2, VEZF1, ENSG00000280233, SUPT4H1, MTMR4, SEPTIN4-AS1, RNU2-58P, SKA2, CLTC, AC091271.1, RNFT1, RNFT1-DT, WFDC21P, USP32, INTS2, MED13, ENSG00000289293, AC005972.3, ENSG00000272383, CYB561, MIR5047, MIR3064,
DDX5, CEP95, ENSG00000291117, ENSG00000265883, CACNG4, ENSG00000289877, ENSG00000266473, AC007448.5, PSMD12, C17orf58, AMZ2, AC005332.1, WIPI1, PRKAR1A, ABCA10, KCNJ2, KCNJ2-AS1, ENSG00000228639, LINC01152, ENSG00000227036, COG1, AC137735.1, ENSG00000288006, CD300LD, JPT1,
MIF4GD, MIF4GD-DT, ENSG00000228007, FOXJ1, RNF157-AS1, RHBDF2, SNORD1B, SNORD1A, JMJD6, METTL23, AC016168.4, SEPTIN9, ENSG00000267506, TNRC6C, ENSG00000267624, CYTH1, C1QTNF1, AC100791.2, TBC1D16, ENSG00000279692, NPLOC4, TSPAN10, ENSG00000279066, TYMS, ENSG00000176912,
YES1, AP000894.4, ENSG00000265179, AP000894.3, EMILIN2, ENSG00000289061, MYL12A, AP005329.3, MYL12B, MYL12-AS1, AP002478.2, DLGAP1, AP005203.1, LINC00667, ENSG00000264575, AP001496.2, ZBTB14, TMEM200C, LOC121725015, AP001021.3, LAMA1, RAB31, ZNF415P1, SPIRE1, PSMG2,
AP005901.2, AP005901.6, MIB1, RNU6ATAC20P, GATA6, GATA6-AS1, ENSG00000266283, RBBP8, AC090912.1, MIR4741, ENSG00000283084, NPC1, AC018697.1, ENSG00000264193, KCTD1, AQP4, ENSG00000265888, KLHL14, CCDC178, NOL4, AC104985.2, DTNA-AS1, SLC39A6, ENSG00000288917, MOCOS,
COSMOC, KIAA1328, CELF4, LOC124904288, ARK2C, SMAD2, RNU6-708P, CTIF, DYM, LIPG, ACAA2, SCARNA17, ENSG00000252139, ENSG00000267322, SMAD4, ENSG00000289868, C18orf54, STARD6, TCF4, ONECUT2, NEDD4L, AC105105.4, GRP, LMAN1, AC064801.1,
KDSR, KDSR-DT, HMSD, CDH7, TSHZ1, ZNF516-AS1, ATP9B, NFATC1, ADNP2, ENSG00000267530, LOC101928450, PRTN3, ARHGAP45, MIDN, ENSG00000288704, RN7SL477P, PLEKHJ1, MIR6789, LINC01775, GADD45B, NFIC, ENSG00000279599, TJP3, UBXN6, AC011498.1,
TICAM1, RFX2-AS1, ENSG00000267299, TNFSF9, STXBP2, ANGPTL4, ENSG00000267986, OR7G3, ZNF699, ZNF266, ENSG00000287275, ENSG00000196605, PPAN, PPAN-P2RY11, ICAM5, ICAM4-AS1, KRI1, C19orf38, ZNF433-AS1, ENSG00000269693, ENSG00000267417, IER2, AC011446.3, ADGRL1, ENSG00000266913,
PTGER1, ADGRE3, ZNF333, KLF2-DT, NR2F6, NIBAN3, KXD1, TMEM59L, HAPLN4, GATAD2A, ZNF493, AC010300.1, ZNF536, ENSG00000267662, ENSG00000270281, GRAMD1A, ENSG00000269303, SCN1B, ATP4A, LINC01766, COX6B1, HCST, NFKBID, LINC00665, LINC01535,
TTC9B, TGFB1, AC011462.3, ARHGEF1, GRIK5, CIC, PHLDB3, CEACAM16-AS1, MARK4, FOSB, PPP5C, CALM3, PPP5D1P, GNG8, STRN4, FKRP, BBC3, MEIS3, SLC8A2, ELSPBP1, AC011466.3, ZNF114, ENSG00000268186, EMP3, LMTK3
